Gene set: T61-Colon Female 4W
Species: Rattus norvegicus
Database: Enrichr library MoTrPAC 2023
Set type: genes responding to endurance training in rat tissues
Resource: https://motrpac-data.org/

Up-regulated or higher (7):
- Cd5l (Cd5 molecule-like)
- Syne4 (spectrin repeat containing nuclear envelope family member 4)
- Tlx2 (T-cell leukemia homeobox 2)
- Gga2 (golgi associated, gamma adaptin ear containing, ARF binding protein 2)
- Robo4 (roundabout guidance receptor 4)
- Nupr1 (nuclear protein 1, transcriptional regulator)
- Smarcb1 (SWI/SNF related BAF chromatin remodeling complex subunit B1)

Down-regulated or lower (5):
- Pigg (phosphatidylinositol glycan anchor biosynthesis, class G)
- Marco (macrophage receptor with collagenous structure)
- AABR07073400.1
- AABR07024139.1
- Rab4a (RAB4A, member RAS oncogene family)
